Organism: Homo sapiens
Source: Alliance of Genome Resources disease annotations
Evidence codes: IAGP association of genotype and phenotype

Associated genes (1):
- GSS: implicated, IAGP PMID:8896573; IAGP PMID:9215686

Disease: glutathione synthetase deficiency
An amino acid metabolic disorder characterized by the lack of glutathione production.
Identifier: DOID:0080699
Synonyms: deficiency of glutathione synthase; deficiency of glutathione synthetase; GSSD; INHERITED GLUTATHIONE SYNTHETASE DEFICIENCY; pyroglutamic acidemia; pyroglutamic aciduria
Parent terms: is a amino acid metabolic disorder
Child terms with annotated genes: glutathione synthetase deficiency with 5-oxoprolinuria (1); congenital nonspherocytic hemolytic anemia 6 (1)
